# social behavior (GO:0035176)

Organism: Mus musculus
Source: miEAA, GO Annotations indirect mature

microRNAs (140):
mmu-miR-541-5p, mmu-miR-466j, mmu-miR-217-5p, mmu-miR-182-5p, mmu-miR-18a-5p, mmu-miR-362-3p, mmu-miR-466q, mmu-miR-466a-5p, mmu-miR-205-5p, mmu-miR-324-3p, mmu-miR-466b-3p, mmu-miR-1912-3p, mmu-miR-362-5p, mmu-miR-301b-3p, mmu-miR-327, mmu-miR-511-5p, mmu-miR-883a-5p, mmu-miR-22-3p, mmu-miR-466m-5p, mmu-miR-466p-3p, mmu-miR-7b-5p, mmu-miR-1192, mmu-miR-136-5p, mmu-miR-130a-3p, mmu-miR-122-5p,
mmu-miR-19b-3p, mmu-miR-370-3p, mmu-miR-3473a, mmu-miR-204-5p, mmu-miR-466d-5p, mmu-let-7b-5p, mmu-miR-684, mmu-miR-495-3p, mmu-miR-882, mmu-miR-298-5p, mmu-miR-466n-5p, mmu-miR-184-3p, mmu-miR-301a-3p, mmu-miR-3470a, mmu-miR-669f-3p, mmu-miR-466o-3p, mmu-miR-592-5p, mmu-miR-410-3p, mmu-miR-1198-5p, mmu-miR-669n, mmu-miR-539-5p, mmu-miR-494-3p, mmu-miR-692, mmu-miR-466k, mmu-miR-1927,
mmu-miR-216a-5p, mmu-miR-214-3p, mmu-miR-297b-3p, mmu-miR-183-5p, mmu-miR-34a-5p, mmu-miR-1943-5p, mmu-miR-369-3p, mmu-miR-466i-3p, mmu-miR-466m-3p, mmu-miR-297c-5p, mmu-miR-484, mmu-miR-223-3p, mmu-miR-181a-5p, mmu-miR-344d-3p, mmu-miR-20a-5p, mmu-miR-758-3p, mmu-miR-451a, mmu-miR-466a-3p, mmu-miR-709, mmu-miR-466c-3p, mmu-miR-3073a-5p, mmu-miR-1958, mmu-miR-297b-5p, mmu-miR-696, mmu-miR-1187,
mmu-miR-511-3p, mmu-miR-365-3p, mmu-miR-466i-5p, mmu-miR-329-3p, mmu-miR-466p-5p, mmu-miR-568, mmu-miR-486a-5p, mmu-miR-686, mmu-miR-188-5p, mmu-miR-499-5p, mmu-miR-3059-5p, mmu-miR-1b-5p, mmu-miR-467g, mmu-miR-3473d, mmu-miR-101a-3p, mmu-miR-669m-5p, mmu-miR-335-3p, mmu-miR-101b-3p, mmu-miR-16-5p, mmu-miR-466f-5p, mmu-miR-26b-5p, mmu-miR-224-5p, mmu-miR-19a-3p, mmu-miR-152-3p, mmu-miR-24-3p,
mmu-miR-185-5p, mmu-miR-297a-5p, mmu-miR-30e-5p, mmu-miR-21a-5p, mmu-miR-3971, mmu-miR-99b-5p, mmu-miR-15a-5p, mmu-miR-466d-3p, mmu-miR-466h-5p, mmu-miR-466e-3p, mmu-miR-17-5p, mmu-miR-470-5p, mmu-miR-132-3p, mmu-miR-433-3p, mmu-miR-374b-5p, mmu-miR-344e-3p, mmu-miR-491-5p, mmu-miR-124-3p, mmu-miR-674-5p, mmu-miR-26a-5p, mmu-miR-126a-5p, mmu-miR-687, mmu-miR-532-3p, mmu-miR-148a-3p, mmu-miR-804,
mmu-miR-129-5p, mmu-miR-149-5p, mmu-miR-466e-5p, mmu-miR-666-3p, mmu-miR-466l-5p, mmu-miR-532-5p, mmu-miR-5125, mmu-miR-34b-5p, mmu-miR-23a-5p, mmu-miR-706, mmu-miR-340-5p, mmu-miR-5101, mmu-miR-5098, mmu-miR-144-3p, mmu-miR-9-5p
